# Tachycardia NOS

Organism: Homo sapiens
Source: Enrichr library PheWeb 2019
Set type: genes mapped to variants associated with a trait
Resource: http://pheweb.sph.umich.edu/

Genes (29):
TMEM212, MYPN, MYLK4, ZNF521, CSMD1, ADGRG4, KLKB1, MBP, SPRY2, KCNK5, RAP2B, RASEF, BRINP3, BTG3, PHACTR1, EPHA3, NUDT7, SIMC1, SOX4, SVIL, XKR4, XDH, SCN9A, RIPOR3, QDPR,
SH3PXD2A, HELZ, PDZD2, RAP1A
